Relations of Homo sapiens ABL2 in MSigDB transcription factor motif sets, through Pathway Commons

ABL2 has its expression controlled by FOXA2; IL10; MEIS1; MYOD1; POU2F1; TCF3; TGIF1.